Organism: Rattus norvegicus
Source: Rat Genome Database disease ontology annotations
Evidence codes: ISO sequence orthology

Genes annotated directly (3):
- Gars1 (glycyl-tRNA synthetase 1): ISO from CTD; ISO from OMIM; ISO from ClinVar PMID:12690580
- Pnpo (pyridoxamine 5'-phosphate oxidase): ISO from ClinVar PMID:24266778
- Reep1 (receptor accessory protein 1): ISO from CTD

Disease: autosomal dominant distal hereditary motor neuronopathy 5
An autosomal dominant distal hereditary motor neuronopathy that is characterized by onset of distal muscle weakness and atrophy predominantly affecting the upper limbs in the first few decades of life and that has material basis in heterozygous mutation in the GARS gene on chromosome 7p14.
Identifier: DOID:0111203
Synonyms: DHMN5; DHMN5A; DHMN-V; DHMN VA; distal hereditary motor neuronopathy, Harding type VA; distal hereditary motor neuronopathy type 5
Parent terms: is a autosomal dominant distal hereditary motor neuronopathy
